Compound: SARPOGRELATE
Species: Homo sapiens
Database: DGIdb

Targets (4):
- HTR2A (5-hydroxytryptamine receptor 2A): inhibitor; ChEMBL, GuideToPharmacology, TTD
- HTR2C (5-hydroxytryptamine receptor 2C): inhibitor; GuideToPharmacology
- GMNN (geminin DNA replication inhibitor): DTC
- HTR2B (5-hydroxytryptamine receptor 2B): inhibitor; GuideToPharmacology
